# Motesanib

Organism: Homo sapiens
Source: DSigDB
Evidence: PubChem bioassay activity

Targets (6):
- MAP3K20 (mitogen-activated protein kinase kinase kinase 20): 8.0 uM
- CSF1R (colony stimulating factor 1 receptor): 5.6 uM
- PDGFRA (platelet derived growth factor receptor alpha): 10.0 uM
- KIT (KIT proto-oncogene, receptor tyrosine kinase): 3.2 uM; None 3.7 uM
- YES1 (YES proto-oncogene 1, Src family tyrosine kinase): Potency 13.7344 uM
- PDGFRB (platelet derived growth factor receptor beta): 9.1 uM
